# cellular detoxification of copper ion

Organism: Homo sapiens
Source: Gene Ontology annotations
Aspect: biological process
Evidence codes: IDA direct assay

Any process that reduces or removes the toxicity of copper ions in a cell. These include transport of copper cations away from sensitive areas and to compartments or complexes whose purpose is sequestration.

Genes annotated directly (1):
- ATP7B (ATPase copper transporting beta): involved in, IDA PMID:16472602

Identifier: GO:1990880
Parent terms: is a detoxification of copper ion; is a cellular detoxification of metal ion; part of cellular response to copper ion
